# mmu-miR-133a-3p

Organism: Mus musculus
Source: RegNetwork

Targets (555):
Abca2, Abcc1, Abhd14a, Acat3, Acot11, Actr1a, Adamts19, Adamts5, Adck1, Adcy6, Adcyap1, Adgrg3, Afap1, Aftph, Ahnak, Ak2, Akap9, Akirin2, Aldh5a1, Ank2, Ank3, Ankrd12, Ankrd28, Ankrd44, Ap5s1,
Appl2, Aqp3, Arfip2, Arhgap12, Arhgap39, Arhgef12, Arhgef25, Arhgef40, Arhgef9, Arpc1a, Arpc5, Arrb1, Ash1l, Atg14, Atg16l2, Atp13a4, Atp6ap2, Atp6v0d1, B4galt2, Barhl1, Baz2a, BC055111, Bcl2l1, Bcl2l2, Bcorl1,
Bicc1, Bicd2, Bmf, Bnip3l, Braf, Btbd3, Cacul1, Calm1, Camk1d, Capn5, Casc3, Casp9, Ccdc169, Ccn2, Ccnc, Ccnd2, Ccnjl, Cd4, Cdc42, Cdh22, Cdip1, Cdk13, Cdk5r1, Cebpa, Celf1,
Celf4, Celf6, Cers2, Chd2, Chp1, Chpf2, Chtf8, Clta, Clvs1, Cmpk1, Cmtm6, Cnnm2, Cnot9, Cntnap1, Col13a1, Col5a3, Col8a1, Cpne3, Crisp2, Crk, Crlf3, Crtam, Csf2, Csmd2, Csnk1g1,
Csnk1g3, Cstf2, Ctbp2, Ctsk, Cxxc4, Cyria, D5Ertd579e, Dapk2, Dcbld1, Dcun1d4, Ddx3x, Defb6, Dgkz, Dhcr24, Dhx16, Dicer1, Dlgap1, Dlgap3, Dlx3, Dmrt3, Dmxl1, Dnajb1, Dnajc3, Dok1, Dolpp1,
Dot1l, Dstyk, Dusp1, Dync1li2, Ebf2, Edem1, Eef1a1, Efemp1, Efna4, Eif4a1, Eif4b, Eif5a2, Elavl1, Elf2, Elfn1, Emp2, Enc1, Eng, Epha7, Ephb1, Ephb4, Exd2, Eya1, Eya4, Faf2,
Faim, Faim2, Fam117a, Fam117b, Fam199x, Fbn2, Fbxl19, Fbxl22, Fbxw11, Fgf1, Fgf12, Fgfr1, Fhip2a, Fkbp2, Flvcr1, Fosl2, Foxa2, Foxc1, Foxc2, Foxg1, Foxp2, Foxp4, Fryl, Fscn1, Fst,
Ftl1, Gabarapl1, Gabpb2, Galr2, Garnl3, Gch1, Gdf11, Gdnf, Gipc1, Glra2, Glrx3, Gls, Gm9949, Golm2, Gpm6a, Gpr173, Gramd2b, Greb1, Grina, Grm5, Grm7, Gsk3a, Gsn, Gxylt1, Hapln1,
Hdac4, Hdac7, Hdhd3, Hic2, Hivep2, Hlf, Hmgcll1, Hmgxb3, Hottip, Hpcal4, Hs2st1, Hs3st5, Hsd17b11, Htr2a, Idh1, Igf1r, Igf2bp3, Il11, Ip6k1, Irag1, Irf2, Itpripl2, Jazf1, Kcna1, Kcnd3,
Kcnmb1, Kctd2, Kctd20, Kif21a, Kif9, Klhdc10, Klhdc3, Klhl42, Kmt2c, Kmt5a, Kpna6, Krt18, Lamtor1, Lancl2, Lasp1, Letmd1, Lhfp, Lhx5, Lhx9, Lif, Lin7a, Lin7c, Lmx1a, Lpgat1, Lrig3,
Lrrc30, Lrrfip1, Ltbp1, Ltbr, Ly6g6d, Lzts3, Maea, Maml1, Maml3, Man1a2, Map3k1, Map3k11, Map4, Mapk10, Mcl1, Mecom, Mecp2, Med12l, Meis1, Meis2, Mfsd2a, Mier3, Mllt3, Mlxip, Mmgt1,
Mmp15, Mpped1, Mrc2, Mrps18b, Msh5, Msn, Mtch2, Mtmr4, Myh9, Myo9b, Myrf, N28178, Nacc2, Nags, Ncald, Ncdn, Nckap5l, Ndrg1, Nelfa, Nf1, Nfat5, Nfatc2, Nfatc4, Nfia, Nfib,
Nhsl3, Nkx2-2, Nnat, Nrip3, Nup153, Nup160, Nwd2, Oaf, Obp2a, Otub1, P2ry2, Palm, Pan3, Pappa, Pax7, Pcdhga11, Pcdhga12, Pcdhga3, Pcdhga8, Pcdhga9, Pcdhgb6, Pcdhgc3, Pcdhgc4, Pcdhgc5, Pdgfrl,
Pdik1l, Pdzd2, Peak1, Per1, Pfkfb3, Pfn2, Phc2, Phip, Phtf2, Pip4k2b, Pitpnm2, Pitpnm3, Plpp2, Plxna3, Pola1, Ppfia3, Ppp1r12c, Ppp1r9b, Ppp2ca, Ppp2cb, Ppp2r2d, Ppp2r3c, Ppp2r5e, Ppp6r3, Praf2,
Prdm1, Prdm16, Prelid3b, Prex1, Prkcb, Prrc2c, Prrt2, Prrx1, Ptbp1, Ptbp2, Pth1r, Ptma, Ptpn9, Ptprd, Ptprk, Ptpro, Ptprz1, Purb, Qki, Rab34, Rab5c, Rag1, Ralgapb, Ranbp10, Rap2c,
Rarb, Raver1, Rb1cc1, Rbmx, Rbpj, Rce1, Rcl1, Rell2, Rffl, Rgs8, Rhoa, Rhod, Ric1, Ring1, Rnase6, Rnf125, Rnf220, Rtkn, Rtn4rl1, Runx1t1, Runx2, Sacm1l, Safb2, Scn2b, Sec61b,
Selenof, Senp1, Septin6, Sertad4, Sesn1, Sesn2, Sf3b1, Sf3b4, Sfxn5, Sgk1, Sgms2, Sgpp1, Sgsm1, Sh3bp2, Sh3gl2, Shisa5, Shisa7, Simc1, Sirt1, Six5, Slain1, Slc1a2, Slc25a36, Slc25a39, Slc27a4,
Slc30a7, Slc33a1, Slc35d3, Slc41a1, Slc50a1, Slc6a1, Slc6a6, Slc7a8, Slc8a2, Smarca2, Smarcd1, Snapc5, Snhg11, Snrk, Snx1, Snx30, Sorbs3, Sox3, Sp1, Sp3, Spaca3, Spata9, Spred3, Spry1, Spry4,
Spty2d1, Sqle, Srf, Srgap3, Srrm4, Srsf10, St8sia3, Stc1, Stimate, Stk26, Stx1a, Stx5a, Stxbp6, Sugp2, Sumo1, Supt16, Sv2a, Syap1, Synpo2l, Syt1, Syt2, Tafa5, Tagln2, Tbl1xr1, Tbpl1,
Tet3, Tfap2a, Tfap2d, Tfe3, Tfg, Tgfb2, Tgfbr1, Tgoln1, Thrap3, Timm17a, Tjp2, Tlcd3a, Tlcd4, Tle1, Tm9sf3, Tmem121b, Tmem128, Tmem164, Tmem167, Tmem208, Tmem33, Tmem44, Tmod2, Tmod3, Tnrc6b,
Tpm4, Traf3, Trhde, Trim33, Tshz2, Tsku, Ttbk1, Ttll6, Ttpal, Ttyh3, Twist2, Txlna, Tyro3, Uba2, Ube2q1, Ube2z, Ubfd1, Ubn2, Ucp2, Unc5c, Unk, Usp32, Vamp2, Vamp3, Vapb,
Vat1, Vcp, Virma, Vps54, Wasf2, Wdr6, Xpo1, Xylb, Yes1, Ypel2, Ythdf3, Zbtb4, Zbtb7b, Zc3h11a, Zc3h14, Zc3h7a, Zeb2, Zfp217, Zfp219, Zfp280c, Zfp362, Zfp385a, Zfp395, Zfp46, Zfp710,
Zfp740, Zhx1, Zhx3, Znrf3, Zpbp2
